Organism: Sus scrofa
Source: Gene Ontology annotations
Aspect: biological process
Evidence codes: IBA biological aspect of ancestor; IEA electronic annotation

Genes annotated directly (2):
- ABAT (4-aminobutyrate aminotransferase): involved in, IEA; IBA
- ALDH5A1 (aldehyde dehydrogenase 5 family member A1): involved in, IEA; IBA

GO term: GABA catabolic process
The chemical reactions and pathways resulting in the breakdown of gamma-aminobutyric acid (GABA).
Identifier: GO:0009450
Synonyms: 4-aminobutanoate catabolic process; 4-aminobutanoate catabolism; 4-aminobutyrate catabolic process; 4-aminobutyrate catabolism; GABA catabolism; gamma-aminobutyric acid breakdown
Parent terms: is a amino acid catabolic process; is a non-proteinogenic amino acid catabolic process
